regulation of protein localization to nucleus (GO:1900180)
Drosophila melanogaster, FlyEnrichr library GO Biological Process 2018

Set type: genes annotated to a Gene Ontology biological process

Genes (10):
dco, Lam, Nup107, Nup154, Nup358, Parp1, pros, sgg, tim, Tnpo
